Organism: Drosophila melanogaster
Source: Alliance of Genome Resources disease annotations
Further genes annotated only to more specific terms: 1757
Evidence codes: IEA electronic annotation

Associated genes (76):
- CG7798 (uncharacterized protein): implicated via orthology, IEA based on LYZ (Hsa)
- LysP (Lysozyme P): implicated via orthology, IEA based on LYZ (Hsa)
- CG9452 (uncharacterized protein): implicated via orthology, IEA based on ACP2 (Hsa)
- Est-P (Esterase P): implicated via orthology, IEA based on CES1 (Hsa)
- LysX (Lysozyme X): implicated via orthology, IEA based on LYZ (Hsa)
- Calr (Calreticulin): implicated via orthology, IEA based on CALR (Hsa)
- Cht10 (Chitinase 10): implicated via orthology, IEA based on CHIT1 (Hsa)
- CG9449 (uncharacterized protein): implicated via orthology, IEA based on ACP2 (Hsa)
- FucTA (alpha1,3-fucosyltransferase A): implicated via orthology, IEA based on FUT6 (Hsa)
- cd (cardinal): implicated via orthology, IEA based on MPO (Hsa)
- CG8468 (uncharacterized protein): implicated via orthology, IEA based on SLC16A1 (Hsa)
- qua (quail): implicated via orthology, IEA based on GSN (Hsa)
- CAH1 (Carbonic anhydrase 1): implicated via orthology, IEA based on CA5A (Hsa)
- ND-49 (NADH dehydrogenase (ubiquinone) 49 kDa subunit): implicated via orthology, IEA based on NDUFS2 (Hsa)
- CG14721 (uncharacterized protein): implicated via orthology, IEA based on TPK1 (Hsa)
- ND-49L (NADH dehydrogenase (ubiquinone) 49 kDa subunit-like): implicated via orthology, IEA based on NDUFS2 (Hsa)
- LysD (Lysozyme D): implicated via orthology, IEA based on LYZ (Hsa)
- CG4630 (uncharacterized protein): implicated via orthology, IEA based on SLC22A5 (Hsa)
- Cyp304a1 (Cytochrome P450 304a1): implicated via orthology, IEA based on CYP2C19 (Hsa)
- Tpc1 (Thiamine pyrophosphate carrier protein 1): implicated via orthology, IEA based on SLC25A19 (Hsa)
- Cyp303a1 (Cytochrome P450 303a1): implicated via orthology, IEA based on CYP2B6 (Hsa), CYP2C19 (Hsa)
- alpha-Est4 (alpha-Esterase-4): implicated via orthology, IEA based on CES1 (Hsa)
- Irk1 (Inwardly rectifying potassium channel 1): implicated via orthology, IEA based on KCNJ16 (Hsa)
- amd (alpha methyl dopa-resistant): implicated via orthology, IEA based on DDC (Hsa)
- Fmo-2 (Flavin-containing monooxygenase 2): implicated via orthology, IEA based on FMO3 (Hsa)
- UQCR-14L (Ubiquinol-cytochrome c reductase 14 kDa subunit-like): implicated via orthology, IEA based on UQCRB (Hsa)
- CG7458 (uncharacterized protein): implicated via orthology, IEA based on SLC22A5 (Hsa)
- CNT2 (Concentrative nucleoside transporter 2): implicated via orthology, IEA based on SLC28A1 (Hsa)
- ND-75 (NADH dehydrogenase (ubiquinone) 75 kDa subunit): implicated via orthology, IEA based on NDUFS1 (Hsa)
- UQCR-14 (Ubiquinol-cytochrome c reductase 14 kDa subunit): implicated via orthology, IEA based on UQCRB (Hsa)
- Try29F (Trypsin 29F): implicated via orthology, IEA based on KLK1 (Hsa)
- Pxt (Peroxinectin-like): implicated via orthology, IEA based on MPO (Hsa)
- Indy (I'm not dead yet): implicated via orthology, IEA based on SLC13A3 (Hsa)
- shop (shopper): implicated via orthology, IEA based on SUOX (Hsa)
- CNT1 (Concentrative nucleoside transporter 1): implicated via orthology, IEA based on SLC28A1 (Hsa)
- Sqor (Sulfide quinone oxidoreductase): implicated via orthology, IEA based on SQOR (Hsa)
- alpha-Est5 (alpha-Esterase-5): implicated via orthology, IEA based on CES1 (Hsa)
- Irk3 (Inwardly rectifying potassium channel 3): implicated via orthology, IEA based on KCNJ16 (Hsa)
- Acph-1 (Acid phosphatase 1): implicated via orthology, IEA based on ACP2 (Hsa)
- CG13907 (uncharacterized protein): implicated via orthology, IEA based on SLC16A1 (Hsa)
- Ldh (Lactate dehydrogenase): implicated via orthology, IEA based on LDHB (Hsa)
- Cyp305a1 (Cytochrome P450 305a1): implicated via orthology, IEA based on CYP2B6 (Hsa), CYP2C19 (Hsa)
- CG8745 (uncharacterized protein): implicated via orthology, IEA based on PHYKPL (Hsa)
- Jhedup (Juvenile hormone esterase duplication): implicated via orthology, IEA based on CES1 (Hsa)
- cysu (Curly Su): implicated via orthology, IEA based on MPO (Hsa)
- phtm (phantom): implicated via orthology, IEA based on CYP2B6 (Hsa)
- Cyp18a1 (Cytochrome P450 18a1): implicated via orthology, IEA based on CYP2B6 (Hsa), CYP2C19 (Hsa), CYP2D6 (Hsa)
- LysS (Lysozyme S): implicated via orthology, IEA based on LYZ (Hsa)
- Irk2 (Inwardly rectifying potassium channel 2): implicated via orthology, IEA based on KCNJ16 (Hsa)
- CG31954 (uncharacterized protein): implicated via orthology, IEA based on KLK1 (Hsa)
- CG6656 (uncharacterized protein): implicated via orthology, IEA based on ACP2 (Hsa)
- CG8299 (uncharacterized protein): implicated via orthology, IEA based on KLK1 (Hsa)
- Cht11 (Chitinase 11): implicated via orthology, IEA based on CHIT1 (Hsa)
- byn (brachyenteron): implicated via orthology, IEA based on TBX19 (Hsa)
- Fmo-1 (Flavin-containing monooxygenase 1): implicated via orthology, IEA based on FMO3 (Hsa)
- cin (cinnamon): implicated via orthology, IEA based on GPHN (Hsa)
- CG9451 (uncharacterized protein): implicated via orthology, IEA based on ACP2 (Hsa)
- DNAlig1 (DNA ligase 1): implicated via orthology, IEA based on LIG1 (Hsa)
- LysE (Lysozyme E): implicated via orthology, IEA based on LYZ (Hsa)
- sro (shroud): implicated via orthology, IEA based on HSD11B2 (Hsa)
- Gel (Gelsolin): implicated via orthology, IEA based on GSN (Hsa)
- CG8891 (uncharacterized protein): implicated via orthology, IEA based on ITPA (Hsa)
- Cht8 (Chitinase 8): implicated via orthology, IEA based on CHIT1 (Hsa)
- Ace (Acetylcholine esterase): implicated via orthology, IEA based on BCHE (Hsa)
- LysB (Lysozyme B): implicated via orthology, IEA based on LYZ (Hsa)
- tzn (tenzing norgay): implicated via orthology, IEA based on HAGH (Hsa)
- alpha-Est3 (alpha-Esterase-3): implicated via orthology, IEA based on CES1 (Hsa)
- Orct (Organic cation transporter): implicated via orthology, IEA based on SLC22A5 (Hsa)
- Tpc2 (Thiamine pyrophosphate carrier protein 2): implicated via orthology, IEA based on SLC25A19 (Hsa)
- CG4757 (uncharacterized protein): implicated via orthology, IEA based on CES1 (Hsa)
- clt (cricklet): implicated via orthology, IEA based on CES1 (Hsa)
- CG30016 (uncharacterized protein): implicated via orthology, IEA based on TTR (Hsa)
- CG10211 (uncharacterized protein): implicated via orthology, IEA based on MPO (Hsa)
- Cht7 (Chitinase 7): implicated via orthology, IEA based on CHIT1 (Hsa)
- Ddc (Dopa decarboxylase): implicated via orthology, IEA based on DDC (Hsa)
- SLC22A (SLC22A family member): implicated via orthology, IEA based on SLC22A5 (Hsa)

Disease: inherited metabolic disorder
A disease of metabolism that is characterized by enzyme deficiency or accumulation of enzymes or toxins which interfere with normal function due to inherited enzyme abnormality.
Identifier: DOID:655
Synonyms: Inborn Errors of Metabolism; inborn metabolism disorder; Inborn Metabolism Error; metabolic hereditary disorder; metabolism, inborn errors
Parent terms: is a disease of metabolism; is a genetic disease
Child terms with annotated genes: vitamin metabolic disorder (21); pyrimidine metabolic disorder (3); congenital nonspherocytic hemolytic anemia 4 (1); congenital nonspherocytic hemolytic anemia 5 (3); congenital secretory chloride diarrhea 1 (1); familial hypocalciuric hypercalcemia (4); congenital secretory sodium diarrhea 3 (1); infantile hypercalcemia 1 (9); hyposulfatemia with skeletal dysplasia (3); trimethylaminuria (2); warfarin resistance (5); warfarin sensitivity (1); aromatase excess syndrome (3); dopamine beta-hydroxylase deficiency (3); type 1 diabetes mellitus 2 (3); hyperphosphatemic familial tumoral calcinosis (2); sepiapterin reductase deficiency (2); congenital leptin deficiency (2); isolated elevated serum creatine phosphokinase levels (1); isolated hyperchlorhidrosis (6); overhydrated hereditary stomatocytosis (1); Gordon Holmes syndrome (1); Greenberg dysplasia (1); familial erythrocytosis 8 (1); enterokinase deficiency (3); porphyria (17); plasma protein metabolism disease (20); bilirubin metabolic disorder (32); carbohydrate metabolic disorder (972); lipid metabolism disorder (511); lysosomal storage disease (360); progeria (17); renal tubular transport disease (74); purine-pyrimidine metabolic disorder (19); mitochondrial metabolism disease (315); metal metabolism disorder (66); N Acetyltransferase Deficiency (1); Familial Amyloidosis (14); Hereditary Hyperbilirubinemia (11); Metabolic Brain Diseases, Inborn (251); Amino Acid Transport Disorders, Inborn (3); peroxisomal disease (40); cerebral amyloid angiopathy (11); amino acid metabolic disorder (241)
